HOXC11 (homeobox C11)
Homo sapiens, ChEA3 tissue library, endocrine glands

Content: genes co-expressed with the factor in samples of this tissue

Co-expressed genes (300):
FMO10P, AC099799.1, VN1R69P, RP11-163O19.16, TLR12P, RP11-231C14.8, RP11-485O14.1, GLUD1P9, RP11-496I2.8, EIF4A2P5, OR7G1, OR4F1P, TOMM22P6, AC093162.3, RSL24D1P9, RP11-432M8.13, MTND2P39, RP11-159K7.1, CTD-2533K21.2, OR10AH1P, MEPE, TAAR4P, ELOCP29, H2AC2P, FKBP1AP3,
SPTLC1P3, RP11-342F21.1, LINC02914, RP11-618I10.3, OR5BQ1P, SALL4P5, FTH1P9, MTND2P7, OR4U1P, RP4-604G5.3, CH17-53B9.4, MTHFD2P4, CTB-88F18.2, CTB-60E11.11, RP11-598O8.1, RP11-318I4.2, ASS1P4, NKX1-1, RP3-407E4.2, AC002069.6, MTCYBP17, AC006960.5, RP1-276J11.2, RP11-1058G23.1, RP11-1152B5.1,
RP11-296C13.1, SALL4P2, RP11-793L10.1, OR11H5P, RPL23AP54, AC004074.4, CXorf51A, CENPUP1, SGO1P2, AC003045.1, RP11-104D21.2, DEFB126, IFNA2, AC068135.1, RP11-582E3.5, RP1-249C1.1, RP5-998G20.1, RP11-226P1.1, CNOT4P1, CTD-2593A12.2, RP11-123G9.1, SRSF1P1, NEK4P3, RP11-133N21.12, RP11-204E4.4,
AC068831.11, OR7G3, AC007326.12, RP11-77B22.1, GAPDHP26, TPRX2, APOOP2, RP4-735N21.1, RPS15AP3, XXBAC-BPGBPG24O18.1, RP11-344N17.6, RP11-174C7.3, RP5-964H19.2, FBP2P1, PLCE1P1, MTND6P13, RP4-724P12.1, KRTAP13-3, IFNA11P, RP11-16F15.4, RP11-215I16.1, OR51C4P, FGFR3P6, RP11-241I20.4, RP1-154J13.3,
NEUROG1, VN1R53P, KRTAP20-1, RPF2P2, MOS, RP11-269M20.2, RP11-55C6.1, CA5AP1, RP5-1068H6.1, TRMT112P5, MIX23P2, OR5AL1, RP11-541G7.4, OR4C45, OR10U1P, B3GNTL1P2, MEMO1P5, RP11-435I3.1, CDY7P, RP11-813B8.1, PRAMEF30P, AL022345.11, LL22NC03-22A12.9, RP11-170L3.2, RNF19BPY,
YY1P2, OR4C16, RBM22P6, GS1-466O4.5, VN1R65P, AP003385.2, OR51S1, RPS12P18, RP11-1292F20.1, CTB-60E11.12, MED15P4, DUX4L10, DUX4L11, DUX4L14, DUX4L15, OR4A44P, CTC-360J11.5, GS1-383H3.6, SLC25A20P1, SAGE3P, RP1-197J16.1, RPS29P24, RPS29P25, TOMM22P4, VN1R74P,
OR5K4, RP4-813F11.3, CRYGC, MTND4LP31, RP4-614C10.5, RP11-362A1.2, RPL12P45, OR51A8P, ARL2BPP1, RP11-192C21.3, RP11-226F19.1, CTD-2526A2.5, RBMY2AP, RBMY2CP, RBMY2DP, USP9YP32, USP9YP7, GAPDHP53, MTND3P10, RP11-196D18.2, RP11-244C20.2, RP11-432M8.6, RP11-601I15.1, CYCTP, RFPL4AP5,
OR5B10P, GUSBP12, OR4E1, OR51N1P, RP11-600G3.1, VN1R70P, RRM2P4, RP11-629O19.1, MRPL20P1, RARRES2P6, OR8U3, MRPL35P4, IL9RP4, RPS2P25, OR5M8, RP11-245G13.1, RP11-499O7.4, RP11-216P16.7, AC010655.1, CTD-2336O2.2, RP11-252C24.2, RP11-378N18.1, RPL23AP56, RP4-777G9.1, KRTAP6-1,
ELL2P4, OR5M13P, RP11-790I12.3, GRAMD4P5, MTND3P19, RP6-43L17.1, RP11-472F21.1, AC007967.3, AC010731.6, CTD-2335L22.6, GU182351.11, LL22NC03-48A11.14, NDUFA12P1, OR5H4P, PPATP2, RP11-118E9.1, RP11-279O22.1, RP11-539D10.1, RP11-656A10.1, RP11-745K9.2, RP11-813B8.2, TRIM60P10Y, TSPY25P, USP9YP8, AC004866.3,
MTCYBP31, OR10K2, AC104843.4, RP11-647P12.2, RP11-56P9.5, RP1-31B8.1, RP11-81H14.4, HSFY1P1, AC002314.4, MTCO2P3, OR51V1, OR4A10P, OR4C1P, USP17L10, RP11-501H19.2, CTC-575C13.3, RP11-435O11.5, RP11-728L1.1, DUX4L4, OR5BN1P, RP11-63K6.4, LL22NC03-84E4.13, RP11-307N16.7, OR5AR1, RP11-321E2.11,
RP11-1217F2.21, RP11-1137G4.5, OR5BN2P, RP11-432M8.17, RP11-351E7.2, AC011233.2, RPL9P15, AC079767.3, BUD31P1, KRTAP13-4, KRTAP4-6, OR5H6, DUX4L13, RPL32P35, DUX4L12, RP11-583F24.7, NMS, VN1R9P, OR4P4, PCNPP2, CLRN2, RP11-468N14.10, HIGD1AP4, MRPS17P9, RPSAP73,
RP11-323I14__A.1, NPAP1P7, DEFB121, RPL35AP, AE000658.25, RPS17P17, SERBP1P4, OR1A2, OR5W2, RP11-681H10.1, AC010141.4, OR3B1P, CTC-661I16.2, AC113618.2, RPL7L1P7, OR4A11P, OR52A1, OR2E1P, CTD-2298J14.1, OR9S24P, RP11-760D2.9, RP1-43O17.2, FRG2IP, OR10Z1, RP11-56L13.4
